Siganus canaliculatus: curated Gene Ontology annotations
Source: UniProt-GOA
Evidence codes: EXP inferred from experiment

extracellular region (cellular component, GO:0005576)
- P86810 (L-amino-acid oxidase): located in, EXP PMID:20117218
